Set: selective
Species: Homo sapiens
Database: Harmonizome dataset GeneRIF Biological Term Annotations
Set type: biological term
Association: gene-biological term associations from literature-supported statements describing functions of genes
Measurement: association by literature curation

Genes (926):
AAAS, ABCA1, ABCB1, ABCC11, ABCC3, ABCC4, ABCG2, ABHD2, ABL1, ACE, ACKR2, ACO1, ACSS2, ACTC1, ACTN4, ACVR2B, ADA, ADAM12, ADAM15, ADIPOQ, ADORA2A, ADORA2B, ADRA2A, ADRA2B, ADRB1,
ADRB2, ADRB3, AGK, AGO2, AGT, AGTR1, AGXT, AICDA, AIMP2, AKR1C3, AKT1, AKT2, ALK, ALKBH5, ALOX12, ALPL, AMH, ANGPT2, ANO1, ANXA1, ANXA2, APC, APEX1, APOA1, APOA2,
APOBEC3G, APOBEC3H, APOC1, APOD, APOE, APP, AQP1, AQP10, AQP3, AQP5, AR, ARHGAP45, ARHGEF25, ATF6, ATF7IP, ATG16L1, ATM, ATP1A3, ATP2C1, ATP5F1A, ATR, ATXN7, AURKA, AURKB, AURKC,
B2M, B3GAT1, B3GAT3, BACE1, BACH1, BAG1, BAG3, BAX, BCAR1, BCL11A, BCL2, BCL2A1, BCL2L1, BCL2L11, BCR, BDNF, BIRC2, BIRC3, BIRC5, BLNK, BMP4, BMP7, BNIP3L, BRAF, BRCA1,
BRCA2, BSG, BTD, C1QA, C1QBP, C3, C5, CA2, CACNA1C, CALCOCO2, CALR, CAMK1, CASP1, CASP10, CASP3, CASP6, CASP8, CASP9, CAV1, CBS, CBX5, CCDC88A, CCL11, CCL14, CCL17,
CCL2, CCL20, CCL21, CCL22, CCL28, CCL3, CCL5, CCL7, CCND1, CCR1, CCR2, CCR3, CCR4, CCR5, CCR6, CCR7, CCR8, CCR9, CD14, CD207, CD209, CD3D, CD40, CD40LG, CD44,
CD69, CD70, CDC42, CDH1, CDK1, CDK2, CDK4, CDKN1A, CEACAM1, CEACAM3, CEACAM6, CEACAM8, CEBPA, CEBPB, CEBPE, CENPW, CETP, CFB, CFLAR, CFTR, CHEK1, CHEK2, CHRM1, CHRNA6, CHUK,
CLDN11, CLDN2, CNOT4, CNR1, CNR2, CNTNAP2, COL1A1, COL1A2, COL3A1, COLEC12, COMT, CORT, CPT1A, CREB1, CREBBP, CRH, CRLF1, CRLF2, CRTC2, CRTC3, CRYAA, CRYAB, CSF3R, CSNK2A1, CST3,
CTCF, CTNNB1, CTNNBL1, CTNND1, CTSC, CTSD, CTSK, CTSS, CTTN, CTXN3, CUL5, CX3CR1, CXCL10, CXCL12, CXCL14, CXCL8, CXCR2, CXCR3, CXCR4, CXCR6, CYBA, CYP19A1, CYP1A2, CYP24A1, CYP2A13,
CYP2A6, CYP2B6, CYP2C19, CYP2C9, CYP2J2, CYP2W1, CYP3A4, DAZ1, DCTN1, DDX3X, DGKQ, DIABLO, DIAPH1, DLK1, DLL4, DMBT1, DMD, DNAJB6, DNAJC3, DNM2, DOC2B, DOK1, DOP1B, DPP4, DRD1,
DRD2, DRD3, DRD4, DRD5, DUX4L1, DYRK1A, DZIP3, E2F1, E2F3, EDA, EDNRA, EDNRB, EGFR, EIF2AK2, EIF3E, EIF4A1, EIF4E, EIF4G1, ELANE, ELAVL1, ENO2, EPCAM, EPHA1, EPHA2, EPPIN,
EPS15, ERAP1, ERBB2, ERBB3, ERBB4, ERBIN, ERLIN2, ERN1, ERN2, ERVW-1, ESR1, ESR2, F2, F2R, F3, F7, F8, F8A1, FADS1, FADS2, FAS, FBXO4, FCGR1A, FCGR2B, FCGR3B,
FFAR1, FFAR2, FFAR3, FGFR2, FLOT1, FLOT2, FLT3, FLT3LG, FLVCR1, FMR1, FOXP2, FOXP3, FPR2, FREM1, FSHR, FTL, FURIN, FXN, G6PC2, G6PD, GABARAP, GADD45A, GATA6, GBP5, GCH1,
GH1, GHSR, GIPR, GLRA1, GMNN, GNA12, GNA13, GNAI1, GNAI3, GNAS, GNPTAB, GNRHR, GOLGA1, GP6, GPR37, GPT, GPT2, GRIA2, GRIN2B, GRK1, GRM3, GRM5, GRM6, GRM7, GRN,
GSK3B, HCAR1, HCFC1, HCRT, HCRTR2, HDAC1, HDAC2, HDAC3, HIF1A, HLA-A, HLA-B, HLA-C, HLA-DQB1, HLA-DRB1, HLA-E, HMOX1, HNRNPA1, HNRNPD, HOXA10, HOXB4, HOXC4, HRH4, HSD11B1, HSP90AA1, HSP90AB1,
HSPA1A, HSPA1B, HSPB8, HTR1A, HTR1B, HTR2A, HTR3A, HTRA2, HTT, HUS1, IAPP, ICAM1, ID1, IDE, IDH1, IDO1, IDO2, IFIH1, IFNA1, IFNB1, IFNG, IFNGR1, IFNL3, IGF1, IGF1R,
IGF2, IGF2BP2, IGF2R, IGFBP2, IGFBP5, IGHE, IKBKB, IKBKE, IKZF1, IL10, IL12A, IL13, IL15, IL1A, IL1B, IL1R1, IL1RN, IL2, IL21, IL23R, IL24, IL2RB, IL2RG, IL33, IL5,
IL6, IL6R, INS, IP6K1, IRF4, ISG15, ITGA1, ITGA2, ITGA6, ITGAV, ITGB1, ITGB4, JAG1, JAG2, JAK1, JAK2, JAK3, KARS1, KAT2B, KCNA3, KCNJ11, KCNK5, KCNQ1, KCNQ2, KCNQ3,
KDM4A, KEAP1, KIF11, KIF21A, KIR2DL2, KIR2DL3, KIR2DL4, KIR2DS2, KIT, KL, KLRC1, KLRK1, KMT2A, KMT5B, KMT5C, KPNA1, KRAS, KSR2, LALBA, LCAT, LCN1, LCN2, LEPR, LGALS1, LGALS3,
LIPG, LMAN2, LMAN2L, LMNA, LPA, LRAT, LRRK2, LTB4R, LYN, MAGT1, MAOB, MAP1LC3B, MAP3K12, MAP3K3, MAP3K5, MAPK1, MAPK14, MAPK3, MAPK7, MAPK8, MAPKAP1, MAPT, MBD2, MC1R, MC4R,
MCHR1, MCHR2, MCL1, MCM3AP, MCM4, MDK, MDM2, MDM4, MED25, MEN1, MET, MFN1, MFN2, MIR126, MIR145, MIR17, MIR185, MIR195, MIR19A, MIR20A, MIR221, MIR223, MIR335, MIR34A, MIR34C,
MIR449A, MIR506, MIR96, MITF, MKNK1, MMP1, MMP12, MMP14, MMP2, MMP3, MMP7, MMP9, MPHOSPH8, MPO, MRE11, MS4A1, MSH5, MSR1, MST1R, MSX2, MTAP, MTHFR, MTMR8, MTNR1B, MTOR,
MTRR, MUC1, MYH11, MYH2, MYLK, NAIP, NAT2, NCAM1, NCOA3, NCOA4, NCOR1, NCR1, NCR2, NCR3, NDC1, NDEL1, NDRG1, NEFL, NF1, NFATC1, NFATC2, NFKB1, NHERF1, NLRP3, NMT1,
NMT2, NOD2, NOS1, NOS3, NOTCH1, NOTCH2, NOTCH3, NOX4, NPC1L1, NPS, NPSR1, NPY, NQO1, NQO2, NR0B2, NR1H2, NR1H3, NR1I2, NR3C1, NR3C2, NR4A1, NR5A2, NRL, NRP1, NTAN1,
NTF3, NTHL1, NTN1, OASL, OLFM4, OPRK1, OPTN, ORAI1, ORAI3, OSM, OXT, P2RX1, P2RY11, P2RY12, P2RY14, P2RY2, P2RY6, P2RY8, PAK1, PANX1, PAWR, PCK1, PCSK9, PDCD1, PDCD6,
PDE1B, PDE2A, PDE3A, PDE3B, PDE8B, PDGFB, PDIA2, PDIA3, PDPK1, PECAM1, PEPD, PEX11A, PEX19, PEX3, PFKL, PGR, PHF8, PICK1, PIK3CA, PIK3CB, PIK3CD, PIK3CG, PIM1, PINK1, PKD2,
PKLR, PKM, PKN1, PKN2, PKN3, PLA2G1B, PLA2G4C, PLAC1, PLAT, PLAU, PLAUR, PLCB3, PLD1, PLEKHG5, PLIN1, PLK1, PMAIP1, PML, POLG, PON2, PORCN, POU1F1, POU2F1, POU5F1, PPARA,
PPARD, PPARG, PPARGC1A, PPARGC1B, PPIA, PPL, PPM1B, PPP1CA, PPP2R2B, PRDX2, PREX1, PRKAA2, PRKACA, PRKCA, PRKCB, PRKCD, PRKCE, PRKCZ, PRKN, PRL, PRNP, PROC, PROCR, PRRX2, PSMA5,
PSMB5, PTEN, PTF1A, PTGDR2, PTGDS, PTGER2, PTGER3, PTGES3, PTGS2, PTK2, PTP4A3, PTPN11, PTPN13, PTPN2, PTPRC, PTX3, PXN, RAB11A, RAB5A, RAB7A, RAC1, RAD1, RAD51, RAD51AP1, RAD9A,
RAF1, RAPGEF3, RARA, RARG, RB1, RBSN, RCN3, RELA, REST, RET, RHOA, RHOJ, RICTOR, RIGI, RIPK3, RNA18S5, RNA28S5, RNF167, RNF2, ROCK2, ROR2, RPL19, RPS6, RTKN, RUNX1,
RUNX1T1, S100A11, S100A8, S100A9, S1PR1, S1PR4, S1PR5, SAA1, SAFB, SCARB1, SCN10A, SCNN1A, SDC3, SEC23A, SEC24C, SELE, SELP, SELPLG, SERPINA1, SERPINA6, SERPINB13, SERPINE1, SERPINI1, SGK1, SGO1,
SHBG, SIGLEC8, SIRT7, SLC14A1, SLC16A1, SLC19A1, SLC1A3, SLC26A9, SLC2A11, SLC2A4, SLC2A8, SLC4A1, SLC51A, SLC51B, SLC5A1, SLC5A5, SLC6A3, SLC6A4, SLC8A1, SLC8A2, SLC8A3, SLCO1B1, SLCO1C1, SLCO2B1, SLIT1,
SLIT2, SLN, SMAD2, SMAD3, SMARCA4, SMUG1, SNCA, SOD1, SOD3, SP1, SPATA2, SPHK1, SPHK2, SPINT4, SPP1, SQSTM1, SRC, SRSF6, SST, SSTR1, SSTR2, SSTR5, STAT1, STAT3, STAT5A,
STC1, STX1A, STXBP2, SUMO1, SV2C, SYK, TAC1, TAGLN, TARDBP, TAS1R2, TAS2R42, TBL1XR1, TCF7L2, TCN2, TEK, TERC, TERF1, TERT, TFF1, TFPI, TFR2, TFRC, TGFB1, TGFB2, TGFBR1,
TGM2, THBS1, THBS2, THRA, THRB, TIMP2, TIMP4, TIRAP, TK2, TLR2, TLR3, TLR4, TLR9, TNF, TNFRSF10B, TNFRSF13B, TNFRSF1B, TNFSF10, TNFSF12, TNFSF9, TP53, TP63, TP73, TPH2, TRA,
TRH, TRIM5, TRPC2, TRPC3, TRPC5, TRPM2, TRPM7, TRPM8, TRPV5, TRPV6, TSC22D3, TSHR, TSLP, TTR, TYMS, TYRO3, U2AF1, UBE2D2, UGT2A3, ULBP1, UNC5C, USP36, USP5, USP9X, VAV1,
VCAM1, VCP, VDAC1, VDR, VEGFA, VHL, VIPR1, VMP1, VSX1, VTN, VTRNA2-1, WAS, WDFY3, WFDC8, WNT5A, WT1, XCR1, XDH, XIAP, XPC, XPO1, YWHAQ, ZBTB33, ZDHHC9, ZFP36,
ZMPSTE24
